Organism: Mus musculus
Source: TransmiR v3, ChIP-seq

Level 1: binding at a predicted promoter (37):
- mmu-mir-1893
- mmu-mir-103-1
- mmu-mir-339
- mmu-mir-1963
- mmu-mir-6236
- mmu-mir-5620
- mmu-mir-1945
- mmu-mir-3075
- mmu-mir-7074
- mmu-mir-5124a
- mmu-mir-688
- mmu-mir-3063
- mmu-mir-6922
- mmu-mir-3108
- mmu-mir-12188
- mmu-mir-7005
- mmu-mir-101c
- mmu-mir-762
- mmu-mir-12185
- mmu-mir-7073
- mmu-mir-7003
- mmu-mir-6921
- mmu-mir-130a
- mmu-mir-26b
- mmu-mir-12206
- mmu-mir-135b
- mmu-mir-8120
- mmu-mir-12191
- mmu-mir-6546
- mmu-mir-6998
- mmu-mir-7655
- mmu-mir-1970b
- mmu-mir-9768
- mmu-mir-7237
- mmu-mir-1946b
- mmu-mir-6927
- mmu-mir-701

Level 2: binding at a promoter supported by high-throughput data (53):
mmu-mir-1839, mmu-mir-186, mmu-mir-1929, mmu-mir-1967, mmu-mir-290a, mmu-mir-291a, mmu-mir-291b, mmu-mir-292a, mmu-mir-293, mmu-mir-294, mmu-mir-295, mmu-mir-29b-2, mmu-mir-29c, mmu-mir-3061, mmu-mir-3062, mmu-mir-3094, mmu-mir-30c-1, mmu-mir-30e, mmu-mir-31, mmu-mir-33, mmu-mir-3473g, mmu-mir-5114, mmu-mir-5122, mmu-mir-5619, mmu-mir-6371,
mmu-mir-6418, mmu-mir-6769b, mmu-mir-6898, mmu-mir-6900, mmu-mir-6905, mmu-mir-6907, mmu-mir-6930, mmu-mir-6951, mmu-mir-6952, mmu-mir-6955, mmu-mir-6958, mmu-mir-697, mmu-mir-6979, mmu-mir-6984, mmu-mir-6997, mmu-mir-7026, mmu-mir-7039, mmu-mir-7054, mmu-mir-7068, mmu-mir-7075, mmu-mir-7090, mmu-mir-7219, mmu-mir-7652, mmu-mir-7661, mmu-mir-7665,
mmu-mir-7a-1, mmu-mir-8092, mmu-mir-8104

Transcription factor: Rad23b (RAD23 homolog B, nucleotide excision repair protein)
